Respiratory Function Tests
Homo sapiens, Harmonizome dataset dbGAP Gene-Trait Associations

Measurement of the various processes involved in the act of respiration: inspiration, expiration, oxygen and carbon dioxide exchange, lung volume and compliance, etc. (Experimental Factor Ontology, EFO_0003892)

Set type: trait
Association: gene-trait associations curated from genetic association studies
Measurement: genetic association by data aggregation from genome-wide association and other genetic association studies

Genes (151):
SLC18A2, SNX9, GSTCD, LIPM, PTPRD, INTS12, BTRC, MFAP2, AGER, THSD4, RARB, CDC123, TNS1, CDH13, LRMDA, CHRM3, OPCML, HTR4, CFDP1, CCDC38, ADAM19, FHIT, MCC, ZKSCAN3, ZSCAN31,
BRD10, RPS6KA2, ABHD12B, ADGRG6, RCSD1, CCDC174, M1AP, OSBPL6, ARMC2, LRP1, SLC24A3, CCDC91, ARB2A, GRM1, MECOM, MMP15, LINGO2, ASB1, GLIS3, DAAM2, MARCHF1, SYT1, BTBD16, FAM13A, LRRC49,
AGBL4, AUH, ATRNL1, TENM3, EYA2, LMX1A, PROM1, ITPR1, CASC15, WWOX, MICB, ABCA13, HNRNPLL, KYAT3, THSD7A, EIF4ENIF1, DOCK4, ADRA1D, CHRNA3, PTCH1, ANKRD2, CLCA1, RBFOX1, IGF1R, CLSTN2,
FUT9, NRG3, PRSS35, SLC27A6, ZFYVE28, DNMT3B, TENM2, SNRPN, MYO16, DPP10, KCNH7, ITGA1, ANKRD7, COL1A2, RPH3A, ADARB1, ATP12A, PDE4DIP, PPP1R14C, TRIM71, FBXL7, SNTG1, MOXD1, SLC44A1, PRUNE2,
LRRC9, ATP10B, SOBP, ANKRD44, SPATA13, PHEX, CRACD, ZKSCAN4, CFAP47, EFHC1, EGFR, MSANTD3, MAP10, PAX3, CADM1, TRPM7, CCDC71L, ZW10, MTHFD1L, MAST2, ANXA2P3, HSF2, XIRP2, SYT9, TENM4,
LAMA1, TPO, PKN2, ATXN7, GEMIN5, FOCAD, SOX30, DSCAM, WHRN, NHLRC2, PBRM1, PPHLN1, PDZD2, JAM2, DNAH6, LIPF, MOB3B, ADGRL4, SERINC1, NEDD4L, CAST, DLG1, CADM2, GSTO2, PTCHD1,
KCNJ6
